TG(16:0/14:0/18:0)[iso6]
Homo sapiens, Harmonizome dataset HMDB Metabolites of Enzymes

Link: http://www.hmdb.ca/metabolites/HMDB10413
Set type: metabolite
Association: protein-metabolite associations by manual literature curation
Measurement: association by literature curation

Genes (26):
- LIPF (lipase F, gastric type)
- CEL (carboxyl ester lipase)
- PLB1 (phospholipase B1)
- PNLIPRP2 (pancreatic lipase related protein 2 (gene/pseudogene))
- PNLIP (pancreatic lipase)
- CES1 (carboxylesterase 1)
- PLIN4 (perilipin 4)
- GPAT3 (glycerol-3-phosphate acyltransferase 3)
- MOGAT1 (monoacylglycerol O-acyltransferase 1)
- LPL (lipoprotein lipase)
- PNPLA2 (patatin like domain 2, triacylglycerol lipase)
- LIPC (lipase C, hepatic type)
- P4HB (prolyl 4-hydroxylase subunit beta)
- LIPE (lipase E, hormone sensitive type)
- PNLIPRP3 (pancreatic lipase related protein 3)
- DGAT1 (diacylglycerol O-acyltransferase 1)
- PNLIPRP1 (pancreatic lipase related protein 1)
- MOGAT2 (monoacylglycerol O-acyltransferase 2)
- MOGAT3 (monoacylglycerol O-acyltransferase 3)
- MGLL (monoglyceride lipase)
- PNPLA3 (patatin like domain 3, 1-acylglycerol-3-phosphate O-acyltransferase)
- MTTP (microsomal triglyceride transfer protein)
- LIPG (lipase G, endothelial type)
- DGAT2 (diacylglycerol O-acyltransferase 2)
- APOC2 (apolipoprotein C2)
- PNPLA4 (patatin like domain 4, phospholipase and triacylglycerol lipase)
